Gene set: RPS3
Species: Homo sapiens
Database: Enrichr library BioPlex 2017
Set type: proteins that physically interact with the named protein or belong to its complex
Resource: http://bioplex.hms.harvard.edu/

Genes (21):
- SART3 (spliceosome associated factor 3, U4/U6 recycling protein)
- H1-6 (H1.6 linker histone, cluster member)
- RPS2 (ribosomal protein S2)
- BYSL (bystin like)
- ZNF169 (zinc finger protein 169)
- RRS1 (regulator of ribosome synthesis 1)
- PRR11 (proline rich 11)
- DKK3 (dickkopf Wnt signaling pathway inhibitor 3)
- ZCRB1 (zinc finger CCHC-type and RNA binding motif containing 1)
- H1-1 (H1.1 linker histone, cluster member)
- BHLHA15 (basic helix-loop-helix family member a15)
- H1-4 (H1.4 linker histone, cluster member)
- FGF8 (fibroblast growth factor 8)
- ZBTB48 (zinc finger and BTB domain containing 48)
- HNRNPA1 (heterogeneous nuclear ribonucleoprotein A1)
- RPSA (ribosomal protein SA)
- H2AX (H2A.X variant histone)
- CAPN8 (calpain 8)
- GSDME (gasdermin E)
- PDGFB (platelet derived growth factor subunit B)
- DEFA5 (defensin alpha 5)
